Organism: Homo sapiens
Source: Harmonizome dataset HPO Gene-Disease Associations
Set type: phenotype
Association: gene-phenotype associations by mapping disease genes to disease phenotypes
Measurement: association by data aggregation

Genes (15):
FAM20C FGFR1 FGFR2 FRAS1 FREM2 GRIP1 NFIX POLR1D POR PTDSS1 PTH1R RECQL4 SALL4 SETBP1 SOST

Gene set: choanal stenosis
Abnormal narrowing of the choana (the posterior nasal aperture). (Human Phenotype Ontology, HP_0000452)
Link: http://compbio.charite.de/hpoweb/showterm?id=HP:0000452
